Organism: Homo sapiens
Source: Gene Ontology annotations
Aspect: molecular function
Evidence codes: IBA biological aspect of ancestor; IEA electronic annotation; IMP mutant phenotype; ISS sequence or structural similarity; TAS traceable author statement

Genes annotated directly (5):
- NUDT7 (nudix hydrolase 7): enables, IEA; ISS; IBA
- NUDT8 (nudix hydrolase 8): enables, IEA; ISS; IBA
- FITM1 (fat storage inducing transmembrane protein 1): enables, IEA
- NUDT19 (nudix hydrolase 19): enables, TAS; IEA; ISS
- FITM2 (fat storage inducing transmembrane protein 2): enables, IMP PMID:32915949; IEA; IBA

GO term: coenzyme A diphosphatase activity
Catalysis of the reaction: an acyl-coenzyme A or its derivatives + H2O = adenosine 3',5'-bisphosphate + an acyl-4'-phosphopantetheine + 2 H+. This reaction can also use coenzyme A as a substrate.
Identifier: GO:0010945
Parent terms: is a pyrophosphatase activity
